# regulated secretory pathway

Organism: Homo sapiens
Source: Harmonizome dataset GO Biological Process Annotations 2015
Set type: biological process

A process of exocytosis in which soluble proteins and other substances are initially stored in secretory vesicles for later release. It is found mainly in cells that are specialized for secreting products such as hormones, neurotransmitters, or digestive enzymes rapidly on demand. (Gene Ontology, GO_0045055)

Genes (40):
- RAB11FIP1 (RAB11 family interacting protein 1)
- RAB27A (RAB27A, member RAS oncogene family)
- TMED10 (transmembrane p24 trafficking protein 10)
- CPLX2 (complexin 2)
- PIK3CD (phosphatidylinositol-4,5-bisphosphate 3-kinase catalytic subunit delta)
- CCL3 (C-C motif chemokine ligand 3)
- LAT2 (linker for activation of T cells family member 2)
- RAB31 (RAB31, member RAS oncogene family)
- DNAJC5 (DnaJ heat shock protein family (Hsp40) member C5)
- RIMS1 (regulating synaptic membrane exocytosis 1)
- PI4K2A (phosphatidylinositol 4-kinase type 2 alpha)
- RAB26 (RAB26, member RAS oncogene family)
- PIK3CG (phosphatidylinositol-4,5-bisphosphate 3-kinase catalytic subunit gamma)
- ABCA12 (ATP binding cassette subfamily A member 12)
- MYO1F (myosin IF)
- CRHBP (corticotropin releasing hormone binding protein)
- STXBP2 (syntaxin binding protein 2)
- CHGA (chromogranin A)
- HCK (HCK proto-oncogene, Src family tyrosine kinase)
- STXBP3 (syntaxin binding protein 3)
- VAMP2 (vesicle associated membrane protein 2)
- KIT (KIT proto-oncogene, receptor tyrosine kinase)
- CDK5 (cyclin dependent kinase 5)
- RASGRP1 (RAS guanyl releasing protein 1)
- RAB11FIP2 (RAB11 family interacting protein 2)
- S100A13 (S100 calcium binding protein A13)
- PLA2G3 (phospholipase A2 group III)
- KLRF2 (killer cell lectin like receptor F2)
- RAB11B (RAB11B, member RAS oncogene family)
- MILR1 (mast cell immunoglobulin like receptor 1)
- STEAP2 (STEAP2 metalloreductase)
- MRGPRX2 (MAS related GPR family member X2)
- VAMP8 (vesicle associated membrane protein 8)
- UNC13D (unc-13 homolog D)
- LAT (linker for activation of T cells)
- VAMP7 (vesicle associated membrane protein 7)
- STX11 (syntaxin 11)
- TMEM79 (transmembrane protein 79)
- ANXA3 (annexin A3)
- RAB11FIP5 (RAB11 family interacting protein 5)

Link: http://amigo.geneontology.org/amigo/term/GO:0045055
